# rgs13

Organism: Homo sapiens
Source: Harmonizome dataset GeneRIF Biological Term Annotations
Set type: biological term
Association: gene-biological term associations from literature-supported statements describing functions of genes
Measurement: association by literature curation

regulator of G-protein signaling 13. The protein encoded by this gene is a member of the regulator of G protein signaling (RGS) family. RGS family members share similarity with S. cerevisiae SST2 and C. elegans egl-10 proteins, which contain a characteristic conserved RGS domain. RGS proteins accelerate GTPase activity of G protein alpha-subunits, thereby driving G protein into their inactive GDP-bound form, thus negatively regulating G protein signaling. RGS proteins have been implicated in the fine tuning of a variety of cellular events in response to G protein-coupled receptor activation. The biological function of this gene, however, is unknown. Two transcript variants encoding the same isoform exist. [provided by RefSeq, Jul 2008] (NCBI Entrez Gene Database, 6003)

Genes (7):
- CXCL12 (C-X-C motif chemokine ligand 12)
- CREB1 (cAMP responsive element binding protein 1)
- RGS1 (regulator of G protein signaling 1)
- AKT1 (AKT serine/threonine kinase 1)
- PITX2 (paired like homeodomain 2)
- TP53 (tumor protein p53)
- RGS13 (regulator of G protein signaling 13)
